Transcription factor: ZNF583 (zinc finger protein 583)
Species: Homo sapiens
Database: ChEA3 tissue library, osteoblast
Content: genes co-expressed with the factor in samples of this tissue

Co-expressed genes (300):
MACROD2, ZNF567, SRD5A1, ALG11, ZNF527, RABGAP1L, ZNF549, SGK3, INTU, ZFP82, TRPM3, UEVLD, SOCS7, ZNF566, PURA, CCT6B, NEK5, PDE12, CDKL5, ZNF225, RP11-12A20.7, ERCC4, ZNF616, FYTTD1, BLOC1S6,
ZNF791, ZNF568, ZNF440, SIAH1, SLC51A, ZNF28, CLN5, ZNF542P, ZNF639, ZNF37A, AMD1P4, ZNF284, KCNT1, TRIM44, KTN1, RP1-130L23.1, LILRB4, ZDHHC15, PLEKHA3, ZNF471, ARMC10, USP8, ZNF611, ZNF268, FAM9C,
SCN3B, CYP4A11, TCEANC, ZBTB8A, ZSCAN30, TNR, ARHGEF9, RPH3A, GRM6, ZNF347, ZNF571, ABO, SOCS4, WWTR1, DNAH10, SLC30A4, PGBD4, FAM169BP, ACADSB, RYR3, RAI14, QTMAN, POTEC, ZNHIT6, SHROOM4,
FAM47E, KIF3B, SYNJ2BP, RGR, ZNF382, RP11-12A20.6, LGSN, SRARP, AL596220.1, ARHGAP8, KLF8, UBE2Q2P2, RP11-574M7.1, ADGRG2, ZFR, HTN1, ZNF345, IGFL4, SIGLEC11, NOX5, ZNF470, PPIL6, SHISAL2A, BRWD3, APC,
LPAL2, KCNB1, ZNF529, ZNF660, PRDM7, NAPB, ZNF200, DCDC1, NMNAT1, SLC33A1, CSMD1, BMPR1A, AGO2, IQANK1, ETFBKMT, ZNF570, ASB4, EFCAB6, ADAMTSL3, SENP7, RHEX, C8orf34, PPIP5K2, NPAP1, MRPS17P1,
SCYL2, CCDC30, CATSPERG, GTSF1, ZMYM6, ITK, NBPF10, TBCCD1, MAPT, SLC30A2, ZNF829, RP11-536C10.3, THUMPD1, GPLD1, ZNF846, UBE2D4, POTEA, TMC2, APOOL, PLA2G4F, TPTEP1, ADGRD2, ZNF766, ZNF780A, ZNF713,
LDHAL6CP, ADGRF2P, KASH5, RP11-526A4.1, MECOM, NEDD4, RPL5P7, AC007326.1, ATP6AP1L, RNF6, CCSER2, ZNF816, RP4-631H13.5, TBCEL, GADL1, CFP, LINC02898, UNC80, USP12, ATP6V0A2, INSYN1, SCRN3, ST13P2, RP11-402K9.1, RPAP2,
SCGB3A2, BSNDP2, C4BPB, E2F5, AC079753.4, RBFOX3, CDH18, RBPMS2P1, RP1-76C18.1, RP11-354K4.1, TBC1D8B, NAP1L3, APOC2, PTPN3, CRK, PLEKHD1, KRT18P1, GALR1, ZNF252P, SLC15A2, FAM9B, STK31, RABEP1, CD300E, ZNF136,
MTCO1P4, RP11-399F4.1, RP4-717M23.2, SCNN1G, HBM, ZNF233, AL023806.1, RP11-398A8.1, NR1I3, GOLGA6L22, ZNF546, RP11-221H10.1, KPNA4, ACTL7B, CPB1, TOGARAM2, RWDD4, RP11-347H15.1, ADAM29, NPAS3, OR11H1, MORC4, NLRC3, CYP2B7P, ACSM2A,
ZFYVE16, AQP12B, ZNF20, PON1, RP11-188P8.3, SFTPB, CTB-31N19.2, PTPRZ1, CLEC3A, AC002486.2, AKIRIN2P1, IGKV1OR22-1, IPPKP1, RP11-153I24.5, SEPTIN14, DNAH2, PARP11, DNAJC10, RP11-748L13.2, AC004953.1, DAAM1, RP11-624J6.2, TRARG1, RPL3L, ZNF431,
TMEM182, RP11-719K4.7, CA15P2, PNPLA1, LRRC57, ESCO1, PDILT, FAM241A, FAM228B, ZNF670-ZNF695, ZNF677, AC009474.1, SETD3, ZNF844, ZNF765, KIAA2012, EYA3, KRT42P, USP17L27, USP17L28, USP17L29, USP17L30, HYDIN, RP1-85D24.3, FCGR2B,
ZNF366, IRGM, RHD, PLIN5, KCNE1, ZKSCAN3, STK33, RP11-589C21.1, RP11-74M13.4, RDH16, CLECL1, RP11-360O19.1, GSTT4, CTD-2022H16.1, MTND4P11, AKR1B15, KYNUP3, TMEM225, BDP1, ATP10B, PCBD2, FAM231C, MUC17, KRABD5, RNF180
